transferase activity
Homo sapiens, Gene Ontology annotations

Catalysis of the transfer of a group, e.g. a methyl group, glycosyl group, acyl group, phosphorus-containing, or other groups, from one compound (generally regarded as the donor) to another compound (generally regarded as the acceptor). Transferase is the systematic name for any enzyme of EC class 2.

Identifier: GO:0016740
Parent terms: is a catalytic activity
Child terms with annotated genes: transferase activity, transferring one-carbon groups (204); transketolase or transaldolase activity (5); acyltransferase activity (748); glycosyltransferase activity (265); transferase activity, transferring alkyl or aryl (other than methyl) groups (62); transferase activity, transferring nitrogenous groups (26); transferase activity, transferring phosphorus-containing groups (873); transferase activity, transferring sulphur-containing groups (70); selenotransferase activity (1); molybdopterin molybdotransferase activity (1); microtubule plus end polymerase activity (1); cholesterol-protein transferase activity (3); tRNA 5-taurinomethyluridine synthase activity (2)
Aspect: molecular function
Further genes annotated only to more specific terms: 2210
Evidence codes: EXP inferred from experiment; IBA biological aspect of ancestor; IDA direct assay; IEA electronic annotation; IMP mutant phenotype; NAS non-traceable author statement; TAS traceable author statement

Genes annotated directly (9):
- TAOK3 (TAO kinase 3): enables, IDA PMID:10559204
- PTDSS2 (phosphatidylserine synthase 2): enables, TAS
- PIGG (phosphatidylinositol glycan anchor biosynthesis class G (EMM blood group)): enables, IMP PMID:34113002
- TAOK1 (TAO kinase 1): enables, NAS PMID:14517247
- TSR3 (TSR3 ribosome maturation factor): enables, EXP PMID:27084949; IEA
- FTCDNL1 (formiminotransferase cyclodeaminase N-terminal like): enables, IEA; IBA
- BIRC3 (baculoviral IAP repeat containing 3): enables, EXP PMID:19008929
- PTDSS1 (phosphatidylserine synthase 1): enables, TAS
- BIRC2 (baculoviral IAP repeat containing 2): enables, EXP PMID:19008929

Genes annotated directly: enables, IEA (19):
GMPPB TRMU FASN SEPSECS FTCD ALAS1 ACAA1 GMPPA TRIM28 ALAS2 A0AAQ5BHU3 CDK5RAP1 MCAT TRPT1 SPTLC2 CDKAL1 SPTLC3 GCAT PIGN
